Methylation Pathways WP704
Homo sapiens, Enrichr library WikiPathway 2023 Human

Set type: genes taking part in a curated pathway
Resource: https://www.wikipathways.org/

Genes (9):
COMT, HNMT, INMT, MAT1A, MAT2A, MAT2B, NNMT, PNMT, TPMT
